InterPro Predicted Protein Domain Annotations
Organism: Homo sapiens
Source: Harmonizome
Protein domains predicted for gene products based on sequence similarity to known domain signatures

Concentrative nucleoside transporter CNT3: SLC28A3
6-phosphogluconate dehydrogenase, decarboxylating: PGD
Sorting nexin-9: SNX9
Protein-arginine deiminase: PADI1, PADI2, PADI3, PADI4, PADI6
Neuromedin U receptor, type 1: NMUR1
Glycoside hydrolase, chitinase active site: CHIA, CHIT1, CTBS
Moesin tail domain: ERMN, EZR, MSN, NF2, RDX
Pyrimidine nucleoside phosphorylase, C-terminal: TYMP
ADP-ribosylarginine hydrolase: ADPRH, ADPRHL1
Neuropeptide FF receptor, type 1: NPFFR1
SAM-dependent methyltransferase RsmB/NOP2-type: NOP2, NSUN2, NSUN3, NSUN4, NSUN5, NSUN6
Schwannomin interacting protein 1: IQCJ-SCHIP1
Fibroblast growth factor 10: FGF10
Nuclear protein MDM1: SAXO6
Orn/DAP/Arg decarboxylase 2, conserved site: AZIN1, AZIN2, ODC1
Bombesin receptor type 3: BRS3
Cep57 centrosome localisation domain: CEP57, CEP57L1
Thiolase, active site: ACAA1, ACAA2, ACAT1, ACAT2, HADHB
Spermatogenesis-associated protein 32: SPATA32
SNAIL family: SNAI1, SNAI2, SNAI3
Plasma protease C1 inhibitor: SERPING1
Two pore domain potassium channel, TWIK family: KCNK1, KCNK6, KCNK7
Magnesium transporter MRS2/LPE10: MRS2
Histidine triad, conserved site: APTX, DCPS, FHIT, HINT1, HINT2
Cdc42 effector: C15orf62, CDC42EP1, CDC42EP2, CDC42EP3, CDC42EP4, CDC42EP5
DAD/Ost2: DAD1
Cytoskeleton-associated protein 4: CKAP4
Apoptosis regulator, Bcl-X: BCL2L1
Adaptor protein Cbl: CBL, CBLB, CBLC
ABC-2 type transporter: ABCG1, ABCG2, ABCG4, ABCG5, ABCG8
